Relations of Homo sapiens SEPTIN4 in curated interaction databases, through Pathway Commons

SEPTIN4 interacts with ADRM1 (BioGRID) [PMID 28292943]; APP (IntAct) [PMID 32814053]; AREL1 (BioGRID) [PMID 23479728]; BCL2 (BioGRID) [PMID 29020630]; BIRC3 (BioGRID) [PMID 21869827]; CDC42EP4 (IntAct/BioGRID) [PMID 26186194, 28514442, 33961781]; CUL4A (BioGRID) [PMID 32235678]; DYNLL1 (IntAct/BioGRID) [PMID 32296183]; DYNLL2 (IntAct/BioGRID) [PMID 32296183]; EXOC4 (HPRD) [PMID 12544826]; EXOC7 (HPRD) [PMID 12544826]; FMR1 (IntAct) [PMID 31413325]; HIF1A (BioGRID) [PMID 34230460]; HNRNPL (BioGRID) [PMID 35258167]; HTT (IntAct) [PMID 32814053]; MAPT (IntAct) [PMID 35063084]; NR4A1 (IntAct) [PMID 20195357]; NUDT14 (BioGRID) [PMID 33961781]; PARP1 (BioGRID) [PMID 31924572]; PRKN (HPRD) [PMID 14559152]; RB1 (IntAct) [PMID 20195357]; SEPTIN1 (IntAct/BioGRID) [PMID 26186194, 28514442, 33961781]; SEPTIN10 (IntAct/BioGRID) [PMID 28514442, 33961781]; SEPTIN11 (BioGRID) [PMID 26344197, 33961781]; SEPTIN12 (IntAct/BioGRID) [PMID 25588830, 25775403, 26186194, 28514442, 33961781].
SEPTIN4 interacts with SEPTIN14 (IntAct) [PMID 17922164]; SEPTIN2 (IntAct/BioGRID/HPRD) [PMID 12544826, 28514442, 33961781]; SEPTIN3 (IntAct/BioGRID) [PMID 26186194, 28514442, 33961781]; SEPTIN5 (BIND/IntAct/HPRD) [PMID 15214843]; SEPTIN6 (IntAct/BioGRID/HPRD) [PMID 12544826, 26186194, 28514442, 33961781]; SEPTIN7 (IntAct/BioGRID) [PMID 28514442, 33961781]; SEPTIN8 (BIND/IntAct/HPRD) [PMID 15116257, 15214843]; SIAH1 (IntAct/BioGRID) [PMID 21185211]; SNCA (IntAct/BioGRID) [PMID 12695511, 17893145, 32814053]; SNCAIP (HPRD) [PMID 12695511]; SNCB (HPRD) [PMID 12695511]; TNIK (IntAct) [PMID 17353931]; TSC2 (IntAct/BioGRID) [PMID 21653829]; TUBG1 (HPRD) [PMID 12544826]; UBC (BioGRID) [PMID 28224479]; WWP2 (BioGRID) [PMID 31924572]; XIAP (IntAct/BioGRID) [PMID 15029247, 21185211, 21869827, 22185822, 28224479, 29020630].